Organism: Mus musculus
Source: miEAA, GO Annotations indirect mature

microRNAs (3):
mmu-miR-129-5p, mmu-miR-328-3p, mmu-miR-686

microRNA set: DNA ligase IV complex (GO:0032807)
